Relations of Homo sapiens OR7D2 in curated interaction databases, through Pathway Commons

OR7D2 interacts with PELI2 (IntAct/BioGRID) [PMID 32296183].